Relations of Homo sapiens RNU1-3 in curated interaction databases, through Pathway Commons

RNU1-3 interacts with TRIM25 (BioGRID) [PMID 29117863].